PD232817
Homo sapiens, Probes & Drugs

Targets (8):
- LEF: biochemical pActivity 5.3
- ALDH1A1 (aldehyde dehydrogenase 1 family member A1): biochemical pActivity 4.6
- POLB (DNA polymerase beta): biochemical pActivity 6.15
- RAD52 (RAD52 DNA repair protein): biochemical pActivity 5.37
- CASP7 (caspase 7): biochemical pActivity 4.9
- HSD17B10 (hydroxysteroid 17-beta dehydrogenase 10): biochemical pActivity 4.9
- CASP1 (caspase 1): biochemical pActivity 4.9
- KDM4E (lysine demethylase 4E): biochemical pActivity 4.55
